Organism: Danio rerio
Source: Gene Ontology annotations
Aspect: biological process
Evidence codes: IMP mutant phenotype

Genes annotated directly (1):
- sp7 (Sp7 transcription factor): acts upstream of or within, IMP PMID:26992365

Further genes annotated to more specific terms (1):
- atraid (all-trans retinoic acid induced differentiation factor)

GO term: regulation of osteoblast proliferation
Any process that modulates the frequency, rate or extent of osteoblast proliferation.
Identifier: GO:0033688
Parent terms: is a regulation of cell population proliferation
Regulates: regulates osteoblast proliferation
Child terms with annotated genes: negative regulation of osteoblast proliferation (1)
